microRNA set: LEPROT
Species: Homo sapiens
Database: miEAA, miRTarBase mature

microRNAs (72):
- hsa-miR-548c-3p
- hsa-miR-340-5p
- hsa-miR-548k
- hsa-miR-548au-5p
- hsa-miR-548b-5p
- hsa-miR-6807-5p
- hsa-miR-302a-5p
- hsa-miR-548ad-5p
- hsa-miR-548d-3p
- hsa-miR-548l
- hsa-miR-548bb-5p
- hsa-miR-548c-5p
- hsa-miR-548ay-5p
- hsa-miR-5590-3p
- hsa-miR-106a-5p
- hsa-miR-6830-3p
- hsa-miR-4652-3p
- hsa-miR-6499-3p
- hsa-miR-548j-5p
- hsa-miR-548w
- hsa-miR-4282
- hsa-miR-8054
- hsa-miR-548t-5p
- hsa-miR-6833-5p
- hsa-miR-548a-5p
- hsa-miR-548ab
- hsa-miR-17-5p
- hsa-miR-548ak
- hsa-miR-548az-5p
- hsa-miR-548d-5p
- hsa-miR-548av-5p
- hsa-miR-20a-5p
- hsa-miR-4477a
- hsa-miR-548ac
- hsa-miR-106b-5p
- hsa-miR-142-5p
- hsa-miR-20b-5p
- hsa-miR-4678
- hsa-miR-548z
- hsa-miR-376a-3p
- hsa-miR-548i
- hsa-miR-4528
- hsa-miR-548as-5p
- hsa-miR-5011-5p
- hsa-miR-455-3p
- hsa-miR-548ap-5p
- hsa-miR-548h-5p
- hsa-miR-410-3p
- hsa-miR-6516-5p
- hsa-miR-548am-5p
- hsa-miR-548bb-3p
- hsa-miR-526b-3p
- hsa-miR-559
- hsa-miR-548as-3p
- hsa-miR-548m
- hsa-miR-548o-5p
- hsa-miR-519d-3p
- hsa-miR-4796-3p
- hsa-miR-4327
- hsa-miR-548aq-5p
- hsa-miR-4760-3p
- hsa-miR-548h-3p
- hsa-miR-4743-3p
- hsa-miR-548ar-5p
- hsa-miR-4799-5p
- hsa-miR-376b-3p
- hsa-miR-4705
- hsa-miR-126-5p
- hsa-miR-3190-3p
- hsa-miR-548ae-5p
- hsa-miR-548y
- hsa-miR-93-5p
